microRNA set: TMEM69
Species: Homo sapiens
Database: miEAA, NPInter mature

microRNAs (20):
hsa-miR-520f-3p, hsa-miR-372-3p, hsa-miR-223-3p, hsa-miR-1915-3p, hsa-miR-6504-3p, hsa-miR-3064-3p, hsa-miR-520d-5p, hsa-miR-302b-3p, hsa-miR-155-3p, hsa-miR-520e-3p, hsa-miR-520b-3p, hsa-miR-302a-3p, hsa-miR-149-3p, hsa-miR-93-3p, hsa-miR-373-3p, hsa-miR-520a-5p, hsa-miR-526b-3p, hsa-miR-302d-3p, hsa-miR-302e, hsa-miR-520c-3p
